GO0043996 histone acetyltransferase activity h4 k8 specific
Rattus norvegicus, miEAA, miRWalk GO mature

microRNAs (1):
rno-miR-290
